Pathway: Activation of Matrix Metalloproteinases
Species: Rattus norvegicus
Database: Reactome, Enrichment Map gene sets
Identifier: 10186019
Note: members projected from human orthologs

Genes (49):
- Mmp2 (matrix metallopeptidase 2)
- Prss3 (serine protease 3)
- Mmp10 (matrix metallopeptidase 10)
- Timp2 (TIMP metallopeptidase inhibitor 2)
- Klk9 (kallikrein related-peptidase 9)
- Klk6 (kallikrein related-peptidase 6)
- Klk1c2 (kallikrein 1-related peptidase C2)
- Klk7 (kallikrein-related peptidase 7)
- Prss2 (protease, serine, 2)
- Klk12 (kallikrein related-peptidase 12)
- Mmp9 (matrix metallopeptidase 9)
- ENSRNOG00000066972
- Mmp13 (matrix metallopeptidase 13)
- LOC102554637 (anionic trypsin-2-like)
- ENSRNOG00000069479
- Timp1 (TIMP metallopeptidase inhibitor 1)
- Prss2l1 (protease, serine, 2 like 1)
- Col18a1 (collagen type XVIII alpha 1 chain)
- Klk5l1 (kallikrein related-peptidase 5 like 1)
- Klk10 (kallikrein related-peptidase 10)
- Mmp24 (matrix metallopeptidase 24)
- Try5 (trypsin 5)
- Mmp8 (matrix metallopeptidase 8)
- Ctsk (cathepsin K)
- Try10 (trypsin 10)
- Mmp17 (matrix metallopeptidase 17)
- Plg (plasminogen)
- Mmp14 (matrix metallopeptidase 14)
- Klkb1 (kallikrein B1)
- Mmp11 (matrix metallopeptidase 11)
- Cma1 (chymase 1)
- Klk1b3 (kallikrein 1-related peptidase B3)
- Mmp16 (matrix metallopeptidase 16)
- ENSRNOG00000071144
- Prss1 (serine protease 1)
- Ctrb1 (chymotrypsinogen B1)
- Klk1c4 (kallikrein 1-related peptidase C4)
- Mmp25 (matrix metallopeptidase 25)
- Klk1c6 (kallikrein 1-related peptidase C6)
- Spock3 (SPARC/osteonectin, cwcv and kazal like domains proteoglycan 3)
- Mmp3 (matrix metallopeptidase 3)
- Ctsl (cathepsin L)
- Furin (furin (paired basic amino acid cleaving enzyme))
- Mmp7 (matrix metallopeptidase 7)
- Mmp1 (matrix metallopeptidase 1)
- Ctsg (cathepsin G)
- Tpsb2 (tryptase beta 2)
- Mmp15 (matrix metallopeptidase 15)
- Elane (elastase, neutrophil expressed)
